Set: primary alcohol metabolic process
Species: Homo sapiens
Database: Harmonizome dataset GO Biological Process Annotations 2015
Description: The chemical reactions and pathways involving primary alcohols. A primary alcohol is any alcohol in which a hydroxy group, -OH, is attached to a saturated carbon atom which has either three hydrogen atoms attached to it or only one other carbon atom and two hydrogen atoms attached to it. (Gene Ontology, GO_0034308)
Link: http://amigo.geneontology.org/amigo/term/GO:0034308
Set type: biological process

Genes (41):
ACSS1, ACSS2, ADH1A, ADH1B, ADH1C, ADH4, ADH5, ADH6, ADH7, AKR1B10, AKR1C3, ALDH1A1, ALDH1A2, ALDH1A3, ALDH1B1, ALDH2, ALDH3A2, ALDH3B1, ALDH3B2, AWAT2, BCO1, CYP1B1, DGAT1, DGAT2, DHRS3,
DHRS9, HAO1, IGF1, LRAT, PARK7, PECR, RBP4, RDH10, RDH11, RDH12, RDH5, RDH8, RETSAT, RPE65, SDR16C5, TTR
